PTGIS (Homo sapiens): relations recorded in MSigDB transcription factor motif sets

PTGIS has its expression controlled by CEBPA; FOXF2; HSF1.